Organism: Mus musculus
Source: Gene Ontology annotations
Aspect: biological process
Evidence codes: IBA biological aspect of ancestor; IDA direct assay; IEA electronic annotation; IMP mutant phenotype; ISO sequence orthology

Genes annotated directly (2):
- Dao: involved in, IEA; ISO
- Ddo (D-aspartate oxidase): involved in, IDA PMID:20603179; IDA PMID:25747990; IMP PMID:26058797; IDA PMID:32553892; 4 more

GO term: D-amino acid catabolic process
The chemical reactions and pathways resulting in the breakdown of D-amino acids, the D-enantiomers of amino acids.
Identifier: GO:0019478
Synonyms: D-amino acid breakdown; D-amino acid catabolism; D-amino acid degradation
Parent terms: is a amino acid catabolic process; is a non-proteinogenic amino acid catabolic process
Child terms with annotated genes: D-serine catabolic process (1); D-alanine catabolic process (1)
